# MRPS18A

Organism: Homo sapiens
Source: Enrichr library BioPlex 2017
Set type: proteins that physically interact with the named protein or belong to its complex
Resource: http://bioplex.hms.harvard.edu/

Genes (14):
HNRNPA1, MRPL41, MRPL35, MRPL28, MRPS30, MRPL42, MRPL4, ZNF317, MRPL47, FBXW11, MRPL39, MRPL50, MRPL10, RPL6
